Organism: Homo sapiens
Source: Enrichr library ARCHS4 TFs Coexp
Set type: genes whose expression correlates most with the named gene across public RNA-seq samples
Resource: http://amp.pharm.mssm.edu/archs4

Genes (299):
DNMT3L, TXLNG, SIRT1, SKIL, LRRN1, SALL4, ALPG, ZNF525, NLN, SET, CBX2, ZNF649, ZNF121, FOXD3, LARGE2, ZNF589, MSH6, SRSF3, NR6A1, SERBP1, HSPD1, HYCC1, CLDN6, FGFR1, ZNF826P,
AP1M2, MTF2, ZNF850, UNG, GPR63, NLRP7, LARS1, RIF1, TET1, RRAS2, VSIG10, NFE2L3, ECEL1P1, CDC25A, IDH1, XRCC5, ZIC5, SLC16A1, FRAT2, AGO1, ADD2, TGIF1, DNMT3A, POLR3G, CHEK2,
PSMB5, FBN3, CTC-359D24.3, PTBP2, MRS2, BNIP3P17, CTD-2311M21.2, MAD2L2, HES3, SLC25A41, ZFP42, SRSF7, GJA1, SLC39A10, ESRP1, SMPDL3B, PPAT, CD24, DCP2, ZIC3, AK4, NASP, TEAD2, KCNG3, ANKRD18CP,
NANOGP8, PHGDH, CHEK1, HNRNPA2B1, ZNF462, MIS18A, TRIM71, SMARCC1, QSER1, DPPA2, HELLS, MYH10, PIMREG, CDC123, RCC2, ROR1, NUP54, ZNF286A, CDX4, FOXI3, SPIC, AASS, ZIC2, IGF2BP3, PAWR,
TDRP, HHLA1, CSE1L, REST, USP9X, PCYT1B, RCOR2, PAICS, HDAC2, NUDT15, FGF4, CYP2S1, PSAT1, TARS1, ZNF732, RAB15, ARID3B, KDM1A, ADH5, ADGRL2, NANOG, RASL11B, PRDX1, RP11-277E18.2, GDF3,
CEBPZ, CNMD, UBE2G1, HNRNPA1, FRAS1, SFRP2, BEND3, DEPDC1B, LAPTM4B, CRIPTO, JADE1, AC004953.1, WDR12, ZNF770, IGF2BP1, GPR176, ZNF814, EEF1E1, ACVR2B, CACHD1, DHX33, RND2, POU2F1, SNRPN, USO1,
HLA-DPB2, POU5F1, CRIPTO3, RBPMS, CDC6, IPO5, TRIM24, ADAMTS19, MIIP, PUS7, RRP15, ANOS1, PSMA2, MTA3, PHC1P1, SLC7A3, SALL2, GJC1, PMM2, PHC1, SSB, LOC102724560, DCAF13, STRBP, PARP1,
NLGN4X, DSCC1, CECR2, DNA2, CXADR, ABRACL, JARID2, SENP2, BUB1B, TGIF2, WDR43, CHAF1A, C13orf42, ERCC6L, TERF1, DCPH1, SKA3, SUPT16H, SRSF10, GULP1, L1TD1, ZNF714, USP44, CCNC, ACOXL,
TPTEP1, KLHDC7A, CBS, ZNF729, BMPR1A, EPHX3, RBPMS2, RMI2, SEMA6A, CTPS2, F11R, SCGB3A2, USP28, CDCA7L, GPC4, LIN28B, GLDC, NKX1-2, PODXL, RPL39L, SMS, CTBP2, SINHCAF, BCAT1, APEX1,
HSP90AB1, G3BP2, APELA, EPHA1, LIN28A, HMGB3, UGP2, WWC2, PPM1B, KNOP1, FAM124A, RP11-520B13.8, CGNL1, HTR7, GCNT2, DPPA4, FOXH1, GLB1L3, ZNF676, SYT6, TRIML2, WDHD1, AIF1L, TCF7L1, TMX1,
B3GNT7, GRPR, CHST4, PSMB6, CLN8, ABHD12B, ZNF93, NLRP2, RAN, LRRK1, MSH2, VASH2, PSIP1, LDHB, ZNF486, ZNF587B, KLRG2, EIF4E, GABRB3, NPM1, SEPHS1, SFRP1, CDC7, TSR1, ZNF738,
G3BP1, TENT5B, ZNF532, ERVMER34-1, SUMO1, ZSCAN10, ALDH7A1, GINS1, LSM12, FZD7, ORC1, NUCLEOLIN, FLVCR1, GFPT2, TIMCC, RP11-255H23.2, PFAS, ZNF483, CCDC138, AKIRIN1, UTF1, RP11-240B13.2, TUNAR, VRTN

Set: PRDM14 human tf ARCHS4 coexpression
